Organism: Homo sapiens
Source: Harmonizome dataset DisGeNET Gene-Disease Associations
Set type: disease
Association: gene-disease associations curated from genetic association studies
Measurement: genetic association by data aggregation from genome-wide association and other genetic association studies

Genes (20):
SMC3, WNT10B, HDAC8, DONSON, RAD21, KMT2A, CYP26B1, BTRC, TP63, EPS15L1, GLI3, DLX5, SEM1, LMBR1, SETD5, HOXD13, MBTPS2, SMC1A, DLX6, NIPBL

Gene set: Oligodactyly
A developmental defect resulting in the presence of fewer than the normal number of digits. (Human Phenotype Ontology, HP_0012165)
Link: https://www.disgenet.org/browser/0/1/0/C3887496
